MP_ABNORMAL_MALE_MEIOSIS
Mus musculus, MSigDB 2026.2.Mm, Mammalian Phenotype Ontology

anomaly in the process of nuclear division that results in sperm with one half the normal chromosome number of the original cell

Exact source: MP:0005169

Members (205):
Trim41 Prr19 4930447C04Rik Tdrd9 Kl Piwil1 Mael Katnb1 Mlh1 Hsp90aa1 Tdrd5 Dnmt3l Setx Hormad1 Ing2 Majin Fbxo47 Mei4 Hsf2 Ube2b Meiosin H3f4 Cks2 Dmrtb1 Fbxo38
Atf7ip2 Ppp2r1b Mcph1 Tex12 Scai Tmprss12 Morc2b Msh5 Gnrhr Mei1 Nos2 Akap9 Rnf17 Ubr2 Spata22 Meioc Cep250 Psmc3ip Hsf5 Tex14 Mcmdc2 Fanca Ddx4 Cnbd2 Slc25a31
Tafazzin Mcm8 Trip13 Brme1 Agpat1 Cdk2 Cdkn2d Gnpat Gtsf1 Adad2 Cntd1 Egr4 Sycp2 Nr2c2 Pold3 Dmrt1 Hsf2bp Kctd19 Ube2j2 Slc19a2 Zmym3 Spo11 Mgat2 Atm Zc3hc1
Kif18a Sgo2a Top6bl Crem Syce1 Topaz1 Fkbp6 Ccnb1ip1 Cep63 Pld6 Dmc1 Ndrg3 Tsn Hspbp1 Rbmxl2 Sycp1 Prdm9 Tex11 Prokr2 Ccna1 Cul4a Siah1a Ewsr1 Exo1 H2ax
Ctcfl Ubb Cga Rnf212 Smc1b Hspa4 Tdrkh Rad51c Tex19.1 Map7 Hadh Fbxo43 Rad21l Syce2 Bsg Shoc1 Mrnip Terc Dnmt3c Stag3 Fus Sycp3 Ago4 Ythdc2 Cdc14a
Tesmin Stra8 Cpeb1 Redic1 Scmh1 Syce3 Tsc22d3 Sun1 Nkapl Brdt Kash5 Btrc Spdya Sirt1 1700028K03Rik Rpl10l Mcm9 Tcfl5 Hormad2 1700102P08Rik Nxf2 Tdrd12 Hfm1 Map2 Mov10l1
Pms2 Chtf18 Rnf216 Gm38999 Gnrh1 Hspa2 Tex15 Ehd1 Piwil2 Swsap1 Zcwpw1 Ranbp9 M1ap Top3b Dcaf17 Brip1 Gal3st1 Henmt1 Spast Morc1 Ankrd31 Kiss1r Shcbp1l Meikin Ccne2
Bud31 Msh4 Mnd1 Spidr Ift56 Ndc1 Wdr62 Terb2 Rec8 Ar Asz1 Rec114 Zfp541 Terb1 Fancd2 Bax Ppp1cc Tent5c Dmrtc2 Rad51ap2 Mybl1 Mir202 Psma8 Cyp26b1 Bend2
Lmna Mlh3 Eif4g3 Stx2 Piwil4
